# regulation of plasminogen activation

Organism: Homo sapiens
Source: Harmonizome dataset GO Biological Process Annotations 2023
Set type: biological process
Association: gene-biological process associations from curated gene annotations
Measurement: association by literature curation

Any process that modulates the rate, frequency or extent of plasminogen activation. Plasminogen activation is the process in which plasminogen is processed to plasmin. (Gene Ontology, GO_0010755)

Genes (17):
- ANXA2 (annexin A2)
- CLEC3B (C-type lectin domain family 3 member B)
- CTSZ (cathepsin Z)
- ENO1 (enolase 1)
- F12 (coagulation factor XII)
- HPN (hepsin)
- MELTF (melanotransferrin)
- PLAT (plasminogen activator, tissue type)
- PLAU (plasminogen activator, urokinase)
- PLAUR (plasminogen activator, urokinase receptor)
- PLGRKT (plasminogen receptor with a C-terminal lysine)
- RUNX1 (RUNX family transcription factor 1)
- S100A10 (S100 calcium binding protein A10)
- SERPINE1 (serpin family E member 1)
- SERPINE2 (serpin family E member 2)
- SERPINF2 (serpin family F member 2)
- THBS1 (thrombospondin 1)

Link: http://amigo.geneontology.org/amigo/term/GO_0010755
